Organism: Rattus norvegicus
Source: Rat Genome Database disease ontology annotations
Evidence codes: ISO sequence orthology

Genes annotated directly (1):
- Rspo1 (R-spondin 1): ISO from CTD; ISO from OMIM; ISO from ClinVar PMID:25741868

Disease: Palmoplantar Hyperkeratosis with Squamous Cell Carcinoma of Skin and Sex Reversal
Identifier: DOID:9001360
Synonyms: PALMOPLANTAR HYPERKERATOSIS WITH SQUAMOUS CELL CARCINOMA OF SKIN AND 46,XX SEX REVERSAL
Parent terms: is a 46,XX sex reversal; is a squamous cell carcinoma; is a palmoplantar keratosis; is a Skin Neoplasms
